GO term: cellular response to acadesine
Species: Rattus norvegicus
Database: Gene Ontology annotations
Description: Any process that results in a change in state or activity of a cell (in terms of movement, secretion, enzyme production, gene expression, etc.) as a result of an acadesine stimulus.
Identifier: GO:1904102
Parent terms: is a cellular response to nitrogen compound; is a cellular response to oxygen-containing compound; is a response to acadesine
Aspect: biological process
Evidence codes: IEP expression pattern

Genes annotated directly (1):
- Pdx1 (pancreatic and duodenal homeobox 1): involved in, IEP PMID:19438972
